Organism: Homo sapiens
Source: Harmonizome dataset DISEASES Text-mining Gene-Disease Association Evidence Scores
Set type: disease
Association: gene-disease associations from automated text-mining of biomedical literature
Measurement: association by text-mining

Genes (7):
- DCXR (dicarbonyl and L-xylulose reductase)
- EYA1 (EYA transcriptional coactivator and phosphatase 1)
- SIX5 (SIX homeobox 5)
- SIX1 (SIX homeobox 1)
- TFAP2A (transcription factor AP-2 alpha)
- PRSS21 (serine protease 21)
- TP63 (tumor protein p63)

Gene list: lacrimal duct obstruction
